vpi3V
Caenorhabditis elegans, WormBase anatomy annotations

Pharyngo-intestinal valve

Identifier: WBbt:0004484
Parent terms: is a pharyngeal-intestinal valve cell

Genes expressed here (1):
- pnc-1 (nicotinamidase): WBPaper00045161
